Serine/threonine-protein kinase Chk2 (RAD53)
Therapeutic Target Database, clinical trial target

Gene: CHEK2
Synonyms: hCds1; Hucds1; Checkpoint kinase 2; Cds1 homolog; Cds1; CHK2 checkpoint homolog; CHK2
Class: Kinase
EC number: EC 2.7.11.1
Function: May also negatively regulate cell cycle progression during unperturbed cell cycles. Following activation, phosphorylates numerous effectors preferentially at the consensus sequence [L-X-R-X-X-S/T]. Regulates cell cycle checkpoint arrest through phosphorylation of CDC25A, CDC25B and CDC25C, inhibiting their activity. Inhibition of CDC25 phosphatase activity leads to increased inhibitory tyrosine phosphorylation of CDK-cyclin complexes and blocks cell cycle progression. May also phosphorylate NEK6 which is involved in G2/M cell cycle arrest. Regulates DNA repair through phosphorylation of BRCA2, enhancing the association of RAD51 with chromatin which promotes DNA repair by homologous recombination. Also stimulates the transcription of genes involved in DNA repair (including BRCA2) through the phosphorylation and activation of the transcription factor FOXM1. Regulates apoptosis through the phosphorylation of p53/TP53, MDM4 and PML. Phosphorylation of p53/TP53 at 'Ser-20' by CHEK2 may alleviate inhibition by MDM2, leading to accumulation of active p53/TP53. Phosphorylation of MDM4 may also reduce degradation of p53/TP53. Also controls the transcription of pro-apoptotic genes through phosphorylation of the transcription factor E2F1. Tumor suppressor, it may also have a DNA damage-independent function in mitotic spindle assembly by phosphorylating BRCA1. Its absence may be a cause of the chromosomal instability observed in some cancer cells. Promotes the CCAR2-SIRT1 association and is required for CCAR2-mediated SIRT1 inhibition. Serine/threonine-protein kinase which is required for checkpoint-mediated cell cycle arrest, activation of DNA repair and apoptosis in response to the presence of DNA double-strand breaks.

Drugs by highest clinical status
Phase 2: E7850 (modulator)
Patented: PMID27410995-Compound-Figure3j (inhibitor)
Discontinued in Phase 1: XL844 (modulator)
Investigative: 2-(4-Phenoxy-phenyl)-1H-benzoimidazol-5-ylamine (inhibitor); PV-1019 (inhibitor); 5-Nitro-2-(4-phenoxy-phenyl)-1H-benzoimidazole (inhibitor); CCT-241533 (inhibitor); Chk2 inhibitor II (inhibitor); DEBROMOHYMENIALDISINE (inhibitor); PMID22564207C25b (inhibitor)
